# Megakaryoctyes, Blood

Organism: Homo sapiens
Source: singleCellBase
Tissue: Blood

Markers, PMID 28854175 (1):
PF4

Markers, PMID 31610612 (7):
GP1BA, ITGA2B, ITGB3, MPL, PEAR1, SELP, THPO

Subtypes: Megakaryocyte platelets
Papers: Multiplexed quantification of proteins and transcripts in single cells | Molecular heterogeneity unravelled by single-celltranscriptomics in patients with essential thrombocythaemia
